negative regulation of cell adhesion molecule production (GO:0060354)
Mus musculus, miEAA, GO Annotations indirect mature

microRNAs (12):
- mmu-miR-34a-3p
- mmu-miR-181a-5p
- mmu-miR-146a-3p
- mmu-miR-139-5p
- mmu-miR-150-5p
- mmu-miR-380-3p
- mmu-miR-9-5p
- mmu-miR-34a-5p
- mmu-miR-146a-5p
- mmu-miR-34c-5p
- mmu-miR-146b-5p
- mmu-miR-1a-3p
